# regulation of DNA recombination (GO:0000018)

Organism: Homo sapiens
Source: miEAA, GO Annotations indirect mature

microRNAs (213):
hsa-miR-3186-3p, hsa-let-7f-5p, hsa-miR-548aq-5p, hsa-miR-548n, hsa-miR-221-3p, hsa-let-7a-2-3p, hsa-miR-4458, hsa-miR-26a-5p, hsa-miR-548a-3p, hsa-miR-889-5p, hsa-miR-1228-3p, hsa-miR-548d-3p, hsa-miR-548i, hsa-miR-30e-3p, hsa-miR-4443, hsa-miR-4650-3p, hsa-miR-181c-5p, hsa-miR-3617-5p, hsa-miR-548az-5p, hsa-miR-5680, hsa-miR-485-3p, hsa-miR-100-5p, hsa-miR-548h-5p, hsa-miR-193b-3p, hsa-miR-495-3p,
hsa-miR-520a-3p, hsa-miR-6832-5p, hsa-miR-548ap-5p, hsa-miR-892c-5p, hsa-miR-2116-5p, hsa-miR-6871-5p, hsa-miR-548ac, hsa-miR-3927-3p, hsa-miR-519d-3p, hsa-miR-942-3p, hsa-miR-548ak, hsa-miR-524-5p, hsa-miR-32-3p, hsa-miR-5011-5p, hsa-miR-6807-5p, hsa-miR-6131, hsa-miR-7151-3p, hsa-miR-548v, hsa-miR-567, hsa-miR-548c-5p, hsa-miR-548az-3p, hsa-miR-5787, hsa-miR-30d-3p, hsa-miR-106a-5p, hsa-miR-5584-3p,
hsa-miR-5004-5p, hsa-miR-1266-3p, hsa-miR-548ar-5p, hsa-miR-505-3p, hsa-let-7g-3p, hsa-miR-6504-3p, hsa-miR-4500, hsa-miR-26b-5p, hsa-miR-30a-3p, hsa-miR-6715a-3p, hsa-miR-4438, hsa-miR-222-3p, hsa-miR-181a-5p, hsa-miR-4666a-5p, hsa-miR-3065-3p, hsa-miR-1203, hsa-miR-548y, hsa-miR-6733-3p, hsa-miR-520c-3p, hsa-miR-615-3p, hsa-miR-548am-5p, hsa-miR-326, hsa-miR-3129-3p, hsa-miR-16-5p, hsa-miR-373-3p,
hsa-miR-497-3p, hsa-miR-520d-3p, hsa-miR-302a-3p, hsa-miR-195-5p, hsa-miR-548a-5p, hsa-miR-4465, hsa-miR-548ab, hsa-miR-34a-5p, hsa-miR-6842-3p, hsa-miR-20b-5p, hsa-miR-365a-5p, hsa-miR-1281, hsa-miR-548bb-3p, hsa-miR-548av-3p, hsa-miR-212-3p, hsa-miR-144-3p, hsa-miR-297, hsa-miR-4775, hsa-miR-302d-3p, hsa-miR-17-3p, hsa-miR-6890-3p, hsa-miR-548ae-5p, hsa-miR-548z, hsa-miR-6736-3p, hsa-miR-302c-3p,
hsa-miR-548j-5p, hsa-miR-4668-5p, hsa-miR-6787-3p, hsa-miR-4302, hsa-miR-548o-5p, hsa-let-7b-5p, hsa-miR-365a-3p, hsa-miR-548t-5p, hsa-miR-338-5p, hsa-miR-548bb-5p, hsa-miR-92a-3p, hsa-miR-7-1-3p, hsa-miR-383-3p, hsa-miR-3682-3p, hsa-miR-548ad-5p, hsa-miR-539-3p, hsa-miR-548h-3p, hsa-miR-3662, hsa-miR-187-5p, hsa-miR-196a-5p, hsa-miR-3652, hsa-miR-4276, hsa-miR-641, hsa-miR-7-2-3p, hsa-miR-802,
hsa-miR-6771-3p, hsa-miR-4485-5p, hsa-miR-15b-5p, hsa-miR-3123, hsa-miR-5002-5p, hsa-miR-98-5p, hsa-let-7d-5p, hsa-miR-548f-3p, hsa-miR-194-5p, hsa-miR-365b-5p, hsa-miR-1304-3p, hsa-miR-3689d, hsa-miR-548d-5p, hsa-miR-302b-3p, hsa-miR-424-5p, hsa-miR-132-3p, hsa-miR-5688, hsa-miR-320a-3p, hsa-let-7i-5p, hsa-miR-8052, hsa-miR-6831-5p, hsa-miR-4505, hsa-miR-372-3p, hsa-miR-4803, hsa-let-7c-5p,
hsa-miR-548au-5p, hsa-miR-520d-5p, hsa-miR-20a-5p, hsa-miR-605-5p, hsa-miR-101-3p, hsa-miR-6515-5p, hsa-miR-17-5p, hsa-miR-8067, hsa-miR-548ar-3p, hsa-miR-1297, hsa-miR-6838-5p, hsa-miR-342-3p, hsa-miR-548e-3p, hsa-miR-497-5p, hsa-miR-5697, hsa-miR-411-5p, hsa-miR-4257, hsa-miR-559, hsa-miR-302e, hsa-miR-6850-3p, hsa-miR-103a-3p, hsa-miR-548as-5p, hsa-miR-219a-1-3p, hsa-miR-6851-5p, hsa-miR-3658,
hsa-miR-93-5p, hsa-miR-548ay-5p, hsa-miR-4474-3p, hsa-miR-190a-3p, hsa-miR-139-5p, hsa-miR-365b-3p, hsa-miR-6508-5p, hsa-miR-3199, hsa-miR-582-5p, hsa-let-7a-5p, hsa-miR-190b-5p, hsa-miR-30a-5p, hsa-miR-520b-3p, hsa-miR-190a-5p, hsa-miR-5692a, hsa-miR-3924, hsa-miR-330-3p, hsa-miR-6501-3p, hsa-miR-520e-3p, hsa-miR-181d-5p, hsa-miR-5583-5p, hsa-miR-4662a-5p, hsa-miR-548w, hsa-let-7g-5p, hsa-miR-4430,
hsa-miR-526b-3p, hsa-miR-1251-3p, hsa-miR-181b-5p, hsa-miR-149-5p, hsa-miR-548b-5p, hsa-miR-1277-5p, hsa-miR-377-3p, hsa-miR-106b-5p, hsa-miR-6847-5p, hsa-miR-15a-5p, hsa-miR-186-5p, hsa-let-7e-5p, hsa-miR-3925-5p
